Organism: Homo sapiens
Source: Harmonizome dataset GO Biological Process Annotations 2025
Set type: biological process
Association: gene-biological process associations from curated gene annotations
Measurement: association by literature curation

Genes (13):
CLRN2 INSR IGF1R CLDN1 TREM2 PRNP ITGA3 PICK1 LNPK CLDN3 TPRN FYN MTMR2

Gene list: cellular component maintenance
The organization process that preserves a cellular component in a stable functional or structural state. (Gene Ontology, GO_0043954)
Link: http://amigo.geneontology.org/amigo/term/GO:0043954
